# Abemaciclib

Organism: Homo sapiens
Source: Enrichr library MAGMA Drugs and Diseases
Set type: genes mapped to variants associated with a trait
Resource: https://github.com/nybell/drugsets/tree/main/DATA/GENESETS

Genes (14):
- CCND1 (cyclin D1)
- CCND2 (cyclin D2)
- CCND3 (cyclin D3)
- CDK4 (cyclin dependent kinase 4)
- CDK6 (cyclin dependent kinase 6)
- CDKN2A (cyclin dependent kinase inhibitor 2A)
- ERBB2 (erb-b2 receptor tyrosine kinase 2)
- ESR1 (estrogen receptor 1)
- ESR2 (estrogen receptor 2)
- KRAS (KRas proto-oncogene, GTPase)
- NRAS (NRAS proto-oncogene, GTPase)
- PGR (progesterone receptor)
- SMARCA4 (SWI/SNF related BAF chromatin remodeling complex subunit ATPase 4)
- TP53 (tumor protein p53)
